Organism: Homo sapiens
Source: miEAA, NPInter mature

microRNAs (22):
- hsa-miR-129-5p
- hsa-miR-340-5p
- hsa-miR-668-3p
- hsa-miR-365b-3p
- hsa-miR-532-3p
- hsa-miR-365a-3p
- hsa-miR-30e-3p
- hsa-miR-155-3p
- hsa-miR-18a-3p
- hsa-miR-374b-3p
- hsa-miR-493-5p
- hsa-miR-4429
- hsa-miR-30b-3p
- hsa-miR-4735-5p
- hsa-miR-320b
- hsa-miR-320d
- hsa-miR-320c
- hsa-miR-374a-3p
- hsa-miR-1271-3p
- hsa-miR-96-5p
- hsa-miR-30d-3p
- hsa-miR-18b-5p

microRNA set: NONHSAG004391
